Organism: Drosophila melanogaster
Source: FlyBase phenotype annotations (phenotypic class, or the anatomical structure affected)

Genes whose perturbation gives this phenotype (1):
- cas (castor): cas<Δ1> (increased number) PMID:19945380

Phenotype: thoracic neuroblast NB5-6
Neuroblast NB5-6 found in a thoracic segment. It generates 10 to 14 interneurons and 3 to 5 glial cells. It exits the cell cycle at stage 15 and dies via apoptosis at stage 16.
Identifier: FBbt:00001378
Synonyms: NB 5-6T; NB5-6T; neuroblast NB5-6 of thoracic segment; neuroblast NB5-6 of thorax; T1-T3 neuroblast NB5-6; thoracic neuroblast NB5-6
Parent terms: is a neuroblast NB5-6; is a thoracic neuroblast
